# bis(5'-adenosyl)-hexaphosphatase activity

Organism: Bos taurus
Source: Gene Ontology annotations
Aspect: molecular function
Evidence codes: IEA electronic annotation; ISS sequence or structural similarity

Catalysis of the reaction: P1-P6-bis(5'-adenosyl) hexaphosphate + H2O = AMP + adenosine 5'-pentaphosphate.

Genes annotated directly (1):
- NUDT10 (nudix (nucleoside diphosphate linked moiety X)-type motif 10): enables, ISS; IEA

Identifier: GO:0034431
Synonyms: AP(6)A hydrolase activity; AP-6-A hydrolase activity; AP6A hydrolase activity; diadenosine 5',5'''-P1,P6-hexaphosphate hydrolase activity
Parent terms: is a pyrophosphatase activity
